# Epilepsia partialis continua

Organism: Homo sapiens
Source: Human Phenotype Ontology gene annotations

Epilepsia partialis continua (also called Kojevnikov's or Kozhevnikov's epilepsia) is a type of focal motor status epilepticus characterized by repeated stereotyped simple motor manifestations such as jerks, typically of a limb or the face, recurring every few seconds or minutes for extended periods (days or years).

Genes with this phenotype in their diseases (13):
- COQ8A (coenzyme Q8A): autosomal recessive ataxia due to ubiquinone deficiency (OMIM:612016, 2/2)
- DNM1L (dynamin 1L): encephalopathy, lethal, due to defective mitochondrial peroxisomal fission 1 (OMIM:614388, 2/2)
- GABRA1 (gamma-aminobutyric acid type A receptor subunit alpha1): Dravet syndrome (ORPHA:33069, frequent)
- GABRG2 (gamma-aminobutyric acid type A receptor subunit gamma2): Dravet syndrome (ORPHA:33069, frequent)
- MRM2 (mitochondrial rRNA methyltransferase 2): mitochondrial DNA depletion syndrome 17 (OMIM:618567, 1/1)
- PCDH19 (protocadherin 19): Dravet syndrome (ORPHA:33069, frequent)
- POLG (DNA polymerase gamma, catalytic subunit): mitochondrial DNA depletion syndrome 4a (OMIM:203700, 1/3)
- SCN1A (sodium voltage-gated channel alpha subunit 1): Dravet syndrome (ORPHA:33069, frequent)
- SCN1B (sodium voltage-gated channel beta subunit 1): Dravet syndrome (ORPHA:33069, frequent)
- SCN2A (sodium voltage-gated channel alpha subunit 2): Dravet syndrome (ORPHA:33069, frequent)
- SCN9A (sodium voltage-gated channel alpha subunit 9): Dravet syndrome (ORPHA:33069, frequent)
- TEFM (transcription elongation factor, mitochondrial): combined oxidative phosphorylation deficiency 58 (OMIM:620451, 1/6)
- TWNK (twinkle mtDNA helicase): mitochondrial DNA depletion syndrome 7 (hepatocerebral type) (OMIM:271245, 2/2)

Identifier: HP:0012847
Synonyms: Epilepsia partialis continua of Kojevnikov; Kojevnikov's epilepsia; Kozhevnikov's epilepsia
Parent terms: is a Focal motor status epilepticus
